Organism: Sus scrofa
Source: Gene Ontology annotations
Aspect: biological process
Evidence codes: IBA biological aspect of ancestor

Genes annotated directly (1):
- RNASEH2A (ribonuclease H2 subunit A): involved in, IBA

GO term: ribonucleotide excision repair
The pathway by which a ribonucleotide is removed from DNA and replaced by a deoxyribonucleotide. The ribonucleotide is incised by RNase H2, and further excised by an endonuclease. The resulting 1 nt gap is then repaired by DNA polymerase and DNA ligase.
Identifier: GO:1990516
Parent terms: is a mismatch repair involved in maintenance of fidelity involved in DNA-dependent DNA replication
